DMBX1 (diencephalon/mesencephalon homeobox 1)
Homo sapiens, RegNetwork

Targets (1):
- OTX2 (orthodenticle homeobox 2)
